PMC10335677-pbio.3002161.s009.xls-MLL siRNA DEGs-Ensembl ID KMT2A
Homo sapiens, Enrichr library Rummagene transcription factors

Study: PMC10335677
Set type: gene sets mined from supplementary tables of open-access papers
Resource: https://rummagene.com/

Genes (1197):
AADAC, ABCA1, ABCA4, ABCB5, ABCC2, ABCC9, ABCD2, ABCG1, ABCG2, ABLIM1, ABLIM2, ACADL, ACKR2, ACKR3, ACOX2, ACOXL, ACSL5, ACSM1, ACSM3, ACTBL2, ACTC1, ADAMTS1, ADAMTS2, ADAMTS20, ADAMTS5,
ADAMTS9, ADAMTSL1, ADCY2, ADGRF5, ADGRG4, ADGRL4, ADK, ADPRHL1, ADRA1A, ADRB2, AFAP1L2, AFF3, AGBL1, AGT, AGXT, AHR, AIF1L, AKIP1, AKNAD1, AKR1B10, AKR1B15, AKR1C1, AKR1C2, AKR1C3, AKR1C4,
ALKBH8, ALOX5, ALOX5AP, ALOXE3, ALPG, ALPI, ALPK2, ALPP, AMH, AMOT, AMPD3, ANGPT1, ANGPT4, ANK1, ANKFN1, ANKK1, ANKRD24, ANKRD34B, ANO2, ANTXR2, ANXA8, ANXA8L1, AOAH, AOX1, APOD,
AQP1, AREG, ARHGAP18, ARHGAP22, ARHGAP28, ARHGAP8, ARHGAP9, ARHGDIB, ARHGEF19, ARID5B, ARL14, ARMH1, ARMH4, ARPP21, ARRDC4, ASCL3, ASS1, ASXL3, ATAD3A, ATAD3B, ATAD3C, ATP10A, ATP13A4, ATP1A2, ATP1B2,
ATP2A3, ATP6V0D2, ATRNL1, B3GALT5, B4GALNT3, B4GALT6, BANK1, BATF2, BCAM, BCL2A1, BCR, BDKRB1, BEST3, BHLHA15, BICDL1, BID, BIRC3, BMF, BMP4, BMP6, BRINP1, BRINP2, BTBD16, C1QTNF2, C1S,
C3, CA11, CACNA1B, CACNA1C, CACNA1E, CACNA2D4, CACNG6, CADM3, CALCRL, CALY, CAMK2A, CAMSAP3, CAPN15, CAPN6, CAPZA3, CARNS1, CAVIN2, CCDC177, CCDC85B, CCDC86, CCDC92, CCIN, CCKBR, CCL20, CCL21,
CCL26, CCM2L, CCN3, CCR3, CCRL2, CD163, CD180, CD207, CD22, CD274, CD300LB, CD34, CD3D, CD44, CD53, CD82, CDH20, CDH4, CDH6, CDK15, CDKN2A, CDKN2B, CEACAM1, CEACAM20, CEACAM5,
CEACAM6, CEACAM7, CEBPB, CEBPD, CELF5, CELSR1, CERS3, CFAP58, CFAP95, CFI, CGB1, CGB2, CGB3, CGB5, CGB7, CGB8, CGNL1, CHAT, CHD5, CHI3L1, CHMP3, CHRNA9, CHST15, CHST2, CHST4,
CHST9, CLCNKA, CLCNKB, CLEC4F, CLEC7A, CLIC3, CLIC5, CLSTN2, CLUH, CNFN, CNN1, CNRIP1, CNTN6, COBL, COL11A1, COL13A1, COL15A1, COL19A1, COL26A1, COL27A1, COL28A1, COL3A1, COL4A4, COL4A6, COL6A5,
COLEC10, COLGALT2, COTL1, CPA5, CPE, CPLX1, CPM, CPXM2, CRACDL, CREG2, CRISPLD2, CRLF1, CRYAB, CRYBA4, CRYBB1, CRYL1, CSF2, CSGALNACT1, CSRNP3, CST5, CTF1, CTLA4, CTNNA3, CTSE, CTSS,
CUX2, CXCL1, CXCL14, CXCL2, CXCL3, CXCL5, CXCL6, CYP1A1, CYP24A1, CYP2U1, CYP4F11, CYP4F12, CYP4F2, CYP4F3, DAAM2, DAB1, DACT1, DAPK1, DAW1, DCC, DCDC2C, DCHS2, DCLK1, DCX, DDIT3,
DDIT4, DENND2A, DES, DEUP1, DGKB, DGKG, DGKI, DHRS9, DIRAS2, DMBT1, DMRT1, DNAJC15, DNER, DOCK10, DOCK4, DOK5, DPF3, DPH2, DPYSL5, DRD2, DUOX2, DVL1, DVL1P1, DYNC1I1, DYSF,
EBF4, EBNA1BP2, EDIL3, EDN1, EDN2, EDNRA, EFCAB3, EFHD1, EFHD2, EFNA2, EFR3B, EGR1, EGR2, ELAPOR1, ELF3, ELOA, EMC6, EML5, EN1, ENAM, ENDOG, ENPP2, ENPP5, EPHA10, EPHA4,
EPHB1, EPPK1, EREG, ERRFI1, ESM1, ESRRA, F13A1, F2R, F5, FA2H, FABP4, FAM131B, FAM167B, FAM178B, FBXL13, FBXO2, FCER2, FCRLA, FCRLB, FER1L6, FGD3, FGF17, FGF21, FGF5, FGF9,
FGFR2, FIGNL2, FJX1, FLNC, FMN2, FOCAD, FOLR1, FOSL1, FOXD1, FOXN3, FOXP2, FOXS1, FREM2, FRG2, FRG2B, FRG2C, FRMPD1, FRRS1L, FRY, FSTL4, FTL, FUT1, FXYD6, FXYD6P3, G0S2,
GABBR2, GABRA5, GABRG1, GABRR1, GAD1, GADD45A, GADD45B, GADD45GIP1, GAL3ST1, GALNT14, GALNT15, GALNT16, GALNT18, GAS6, GATA6, GBP5, GCNT1, GEM, GFPT2, GFY, GGT1, GGT2P, GGT3P, GGT5, GGTLC1,
GGTLC2, GGTLC3, GIPC3, GLP2R, GLT1D1, GNG4, GNG7, GOLT1A, GPAT3, GPC3, GPC4, GPC5, GPIHBP1, GPM6A, GPR132, GPR137C, GPR17, GPR65, GREM2, GRID2IP, GRM1, GRM5, GRPEL1, GSN, GSTO1,
GXYLT2, HACD4, HAPLN1, HAS2, HCN1, HECW2, HEG1, HEPACAM, HES6, HEY1, HHAT, HID1, HK2, HKDC1, HLA-DQB1, HLA-DQB2, HMCN2, HMGA1, HMGA2, HMGCLL1, HMOX1, HR, HRG, HRK, HS3ST4,
HS3ST5, HS6ST3, HSD17B2, HSF2BP, HSPA5, HTR1D, HTR2A, HTR3A, HTRA1, IFFO1, IFRD2, IGDCC3, IGF2BP3, IGFBP5, IGFL2, IGFL3, IGFL4, IGFN1, IGSF10, IKBKE, IKZF3, IL10, IL11, IL12A, IL13RA2,
IL15, IL15RA, IL16, IL17D, IL18R1, IL19, IL1A, IL1RAPL1, IL24, IL33R, IL36B, IL36RN, IL4I1, IL6, IL6R, IL7R, ILDR2, IMPDH1, INHBE, INPP4B, INSC, INSIG1, INSYN2B, INTU, IP6K3,
IQCF1, IQCJ, IQCN, IRAK2, ISM2, ITGA11, ITGA2, ITGA6, ITGB4, ITGB8, ITIH3, ITIH5, ITPRID1, ITPRIP, IZUMO1, JAKMIP2, JPH2, JUP, KATNBL1, KBTBD8, KCNA1, KCNB2, KCNG1, KCNH7, KCNIP1,
KCNJ10, KCNJ14, KCNJ16, KCNJ3, KCNJ5, KCNK2, KCNMB1, KCNMB4, KCNQ3, KCNQ5, KCNU1, KHDRBS2, KIAA1210, KIAA1549L, KIF19, KISS1, KLF17, KLF2, KLF8, KLHDC7A, KLHDC7B, KLHL21, KLK1, KLK13, KLK15,
KLK5, KLRC1, KLRC2, KLRC4, KRT14, KRT15, KRT17, KRT222, KRT33A, KRT5, KRT75, KRT79, KSR2, KYNU, LAD1, LAMA4, LAMA5, LAPTM5, LAT, LBH, LCK, LCN2, LCP1, LDLRAD4, LEMD1,
LETM2, LGI3, LGR4, LGR5, LGR6, LHB, LIMS2, LIN28B, LIN7A, LLGL2, LMCD1, LOXL1, LOXL4, LPAR4, LPAR5, LPXN, LRFN4, LRIG3, LRRC32, LRRN1, LRRTM3, LRRTM4, LSP1, LTF, LUZP2,
LY6K, LYAR, LYPD5, LYRM9, MAF, MAL2, MAOB, MAP2, MAP2K3, MAP2K6, MAP6D1, MAP7, MAPK4, MARCHF4, MARCO, MARS2, MATN2, MB, MEFV, MEIS1, MEOX1, MET, MFAP5, MGAT2, MILR1,
MISP, MLKL, MLXIPL, MMP1, MMP24, MMP3, MMP7, MMP9, MN1, MOB3B, MON1A, MOXD1, MPP4, MPZ, MRGPRX2, MRGPRX3, MRGPRX4, MRM1, MROH6, MRPL12, MRTO4, MS4A15, MSLN, MSR1, MSX1,
MT1X, MT2A, MTLN, MTUS1, MTUS2, MUC19, MUC3A, MUC3B, MXD1, MYBBP1A, MYBPC2, MYBPHL, MYCL, MYCLP1, MYCN, MYCT1, MYH15, MYL1, MYL4, MYL9, MYO3B, MYO7B, MYOCD, MYORG, MYPN,
NAALAD2, NALF2, NAMPT, NAPRT, NCAM1, NCEH1, NCLN, NDUFAF8, NEBL, NEDD4L, NEDD9, NELL1, NEURL3, NFKBIA, NFKBIZ, NIPAL2, NIPAL4, NLRP3, NOC2L, NOL6, NOS1, NOS3, NPAS2, NPFFR1, NPM2,
NPM3, NPTX1, NPTXR, NPY4R, NPY4R2, NQO1, NR0B1, NRIP3, NRN1, NRP1, NRXN1, NT5C1A, NTF3, NTM, NTN4, NTRK3, NUAK1, NXN, NXPH2, NYAP2, OAF, OAS2, ODC1, OIT3, OLAH,
OLFML1, OLFML2A, OLFML3, OLIG2, ONECUT3, OR10J1, OR2AT4, OR2B11, OR4F15, OR51E2, OR52A5, OR5B21, OR7A10, OR7A17, OR7C1, OR7C2, OSCAR, OSGIN1, OTOGL, P2RX5, P3H2, PACSIN1, PALLD, PALM, PAMR1,
PANX2, PAPPA2, PCDH1, PCDH18, PCDHB10, PCDHB11, PCDHB12, PCDHB13, PCDHB14, PCDHB7, PCDHB8, PCDHB9, PCDHGA1, PCSK2, PCYT1B, PDCD1LG2, PDE5A, PDE6A, PDE7B, PDGFB, PDGFRL, PDLIM1, PDPN, PDXP, PDZK1IP1,
PEAR1, PEG10, PFDN2, PIANP, PIEZO2, PIGZ, PIK3C2G, PIK3CG, PIM3, PIP5KL1, PITPNC1, PKHD1, PKIB, PKP2, PLA2G7, PLA2R1, PLAC1, PLAC8, PLAU, PLAUR, PLCZ1, PLD5, PLEKHA7, PLEKHB1, PLEKHB2,
PLEKHF1, PLIN2, PLOD3, PLP1, PLPPR4, PLSCR4, PLXDC1, PLXDC2, PNO1, PNP, POLR3G, POLRMT, POU2F2, POU6F2, PPIF, PPM1H, PPP1R15A, PPP1R1A, PPP1R36, PPP2R2B, PRAG1, PRELID1, PRICKLE1, PRKCB, PRKCE,
PRND, PRR16, PRR36, PRR9, PRSS1, PRSS16, PRSS2, PRSS23, PRSS3, PRSS3P2, PRUNE2, PSG1, PSG3, PSG4, PSG6, PSG7, PSG8, PSG9, PSMD2, PTGIS, PTP4A3, PTPN22, PTPRN, PTX3, QTRT1,
RAB11FIP4, RAB17, RAB7B, RAC2, RAD21L1, RAI2, RAPGEF5, RARRES2, RASGRP4, RASL11A, RASSF4, RASSF6, RBMS3, RBP1, RCAN2, RCVRN, RDH8, REEP1, RELB, RELN, RERGL, RFPL1, RFPL2, RFPL3, RFPL4A,
RFPL4AL1, RFX8, RGCC, RGS14, RGS4, RGS7BP, RHOBTB1, RIMS3, RIN1, RIPOR2, RLN1, RLN2, RNF103-CHMP3, RNF150, RNF225, RNF43, ROBO2, ROBO4, ROR1, RP1, RPH3A, RRP12, RRP9, RRS1, RSPO3,
RUBCNL, RUNX1T1, RXFP4, SAA1, SAA2, SACK1B, SATL1, SAXO1, SBK1, SBK2, SBSN, SCEL, SCG5, SCIN, SCN2B, SCN3A, SCN4A, SCN5A, SCN7A, SCNN1A, SCTR, SCUBE1, SDC2, SDC4, SDF2L1,
SEC14L5, SECTM1, SELL, SEMA3D, SEMA3E, SEMA3G, SEMA7A, SERPINA1, SERPINB2, SERPINB7, SERPINB8, SERTAD4, SESN2, SESN3, SETBP1, SEZ6L, SFXN4, SGCA, SGIP1, SGSM1, SH2D2A, SH2D3C, SH3BP5, SHC2, SHE,
SHISA2, SHISA9, SHOC1, SHROOM3, SIGLEC1, SIGLEC15, SIGLEC24P, SIGLECL1, SKAP1, SLAIN1, SLAMF9, SLC12A7, SLC16A6, SLC16A9, SLC18A2, SLC18A3, SLC1A1, SLC22A17, SLC25A19, SLC25A22, SLC25A35, SLC25A48, SLC26A8, SLC27A2, SLC28A3,
SLC2A12, SLC2A14, SLC2A3, SLC34A2, SLC43A3, SLC4A9, SLC52A3, SLC5A6, SLC7A10, SLC7A8, SLC8A2, SLC9A4, SLC9B2, SLCO2A1, SLCO2B1, SLCO4A1, SLCO4C1, SLITRK3, SLITRK6, SMAGP, SMIM10, SMIM10L2A, SMIM10L2B, SMOC1, SMPDL3B,
SNCB, SNTG2, SORBS2, SOSTDC1, SOX8, SP140, SP140L, SPACA4, SPHK1, SPINK1, SPN, SPNS2, SPOCD1, SPOCK3, SPP1, SPRR2A, SPRR2B, SPRR2D, SPRR2E, SPRR2F, SPRR2G, SPTB, SRGN, SRM, SRXN1,
SSC4D, ST6GAL2, ST6GALNAC4, STAC2, STARD5, STMN2, STOX1, STRA6, STX1A, STYXL2, SULT1A1, SULT1A2, SULT1A3, SULT1A4, SULT1B1, SYK, SYNC, SYNDIG1, SYNE3, SYNPO, SYNPO2, SYNPO2L, SYP, SYT12, SYT5,
TAF13, TAF4B, TAGLN3, TBC1D10C, TCEAL7, TCF21, TCF4, TCIM, TCP11, TDRD6, TENM1, TENM2, TET1, TFRC, TGFB2, TGM2, TIE1, TIMP3, TJP3, TLCD4, TLE6, TM4SF19, TMC3, TMEM130, TMEM132C,
TMEM139, TMEM151A, TMEM154, TMEM158, TMEM170B, TMEM176A, TMEM176B, TMEM178B, TMEM212, TMEM233, TMEM255A, TMEM37, TMEM38A, TMEM45A, TMEM45B, TMEM59L, TMEM63C, TMEM86A, TMOD2, TMPRSS2, TMPRSS3, TMSB4X, TNC, TNFAIP3, TNFRSF8,
TNFSF14, TNFSF8, TNIP1, TNNC1, TNNT2, TNS4, TOMM40, TOR4A, TOX3, TPM1, TPO, TPTE, TPTE2, TRABD2B, TREM1, TREML4, TRIB3, TRIM29, TRIM43, TRIM43B, TRIM49, TRIM49B, TRIM49C, TRIM49D1, TRIM49D2,
TRIM51, TRIM51G, TRIM64, TRIM64B, TRIM64C, TRIM77, TRMT1, TRMT61A, TRPV2, TRPV3, TSPAN2, TSPAN7, TSPAN8, TSPO, TTC24, TTC9, TTLL1, TTLL6, TUBA1A, TULP2, TXN, TXNIP, TXNRD1, TYR, UAP1,
UBE2QL1, UFSP1, UNC5A, UPB1, UPP1, UQCRH, UQCRHL, USH1C, VAMP8, VEGFC, VEPH1, VGF, VHL, VNN1, VWA5B2, VWF, VXN, WDFY4, WDR4, WDR90, WFDC2, WNK4, WNT10A, WNT10B, WNT11,
WNT5B, WNT6, WSCD2, WT1, XIRP1, YPEL1, YRDC, ZBTB8B, ZC3H12A, ZDHHC15, ZMAT4, ZNF296, ZNF385B, ZNF454, ZNF469, ZNF608, ZNF648, ZNF804A, ZPLD1, ZSCAN4, ZXDA, ZXDB
